response to UV-C
Mus musculus, Gene Ontology annotations

Any process that results in a change in state or activity of a cell or an organism (in terms of movement, secretion, enzyme production, gene expression, etc.) as a result of a UV-C radiation stimulus. UV-C radiation (UV-C light) spans the wavelengths 100 to 280 nm.

Identifier: GO:0010225
Synonyms: response to germicidal ultraviolet light stimulus; response to germicidal ultraviolet radiation stimulus; response to shortwave ultraviolet light stimulus; response to shortwave ultraviolet radiation stimulus; response to UV-C light stimulus; response to UV-C radiation stimulus
Parent terms: is a response to UV
Child terms with annotated genes: cellular response to UV-C (6)
Aspect: biological process
Evidence codes: IDA direct assay; IEA electronic annotation; IMP mutant phenotype; ISO sequence orthology; ISS sequence or structural similarity

Genes annotated directly (6):
- Brca2 (breast cancer 2, early onset): acts upstream of or within, IMP PMID:9660919
- Yy1 (YY1 transcription factor): involved in, IMP PMID:18026119; IEA; ISO
- Bak1 (BCL2-antagonist/killer 1): involved in, IEA
- Dcun1d3 (defective in cullin neddylation 1 domain containing 3): involved in, ISS; IEA; ISO
- Ercc5 (excision repair cross-complementing rodent repair deficiency, complementation group 5): involved in, ISO
- Hmgn1 (high mobility group nucleosomal binding domain 1): acts upstream of or within, IDA PMID:12660172

Genes annotated directly: involved in, IEA; ISO (4):
- Map3k4 (mitogen-activated protein kinase kinase kinase 4)
- Wrn (Werner syndrome RecQ like helicase)
- Bcl3 (B cell leukemia/lymphoma 3)
- Polh (polymerase (DNA directed), eta (RAD 30 related))

Further genes annotated to more specific terms (5):
Ei24 Mdm2 Pierce1 Poli Trp53
